GO term: positive regulation of skeletal muscle satellite cell differentiation
Species: Mus musculus
Database: Gene Ontology annotations
Description: Any process that activates or increases the frequency, rate or extent of satellite cell differentiation.
Identifier: GO:1902726
Synonyms: up regulation of satellite cell differentiation; up-regulation of satellite cell differentiation; upregulation of satellite cell differentiation
Parent terms: is a positive regulation of skeletal muscle cell differentiation
Regulates: positively regulates skeletal muscle satellite cell differentiation
Aspect: biological process
Evidence codes: IDA direct assay; IMP mutant phenotype

Genes annotated directly (2):
- Kat8 (K(lysine) acetyltransferase 8): involved in, IDA PMID:34059674
- Mcub (mitochondrial calcium uniporter dominant negative beta subunit): involved in, IMP PMID:34726954
